Organism: Homo sapiens
Source: Enrichr library Elsevier Pathway Collection
Set type: genes taking part in a curated pathway
Resource: http://www.transgene.ru/disease-pathways/

Genes (17):
- SRF (serum response factor)
- TXNDC17 (thioredoxin domain containing 17)
- IL6 (interleukin 6)
- BDNF (brain derived neurotrophic factor)
- ELK1 (ETS transcription factor ELK1)
- FOSB (FosB proto-oncogene, AP-1 transcription factor subunit)
- MECP2 (methyl-CpG binding protein 2)
- MAPK1 (mitogen-activated protein kinase 1)
- TNF (tumor necrosis factor)
- BCL2 (BCL2 apoptosis regulator)
- LAP3 (leucine aminopeptidase 3)
- JUN (Jun proto-oncogene, AP-1 transcription factor subunit)
- GFAP (glial fibrillary acidic protein)
- OXT (oxytocin/neurophysin I prepropeptide)
- GATA4 (GATA binding protein 4)
- OXTR (oxytocin receptor)
- FOS (Fos proto-oncogene, AP-1 transcription factor subunit)

Gene list: Oxytocin Signaling in Brain Nerve Cell (Hypothesis)
